Organism: Homo sapiens
Source: Harmonizome dataset GO Biological Process Annotations 2023
Set type: biological process
Association: gene-biological process associations from curated gene annotations
Measurement: association by literature curation

Genes (25):
AOC1 MT1E PRNP MT1HL1 MT3 MT1L IL1A LOXL2 MT2A MT4 ATP5F1D ATP7B HSF1 MT1A MT1H DAXX AQP2 SNCA AQP1 MT1M MT1G MT1DP MT1X MT1B MT1F

Set: response to copper ion
Any process that results in a change in state or activity of a cell or an organism (in terms of movement, secretion, enzyme production, gene expression, etc.) as a result of a copper ion stimulus. (Gene Ontology, GO_0046688)
Link: http://amigo.geneontology.org/amigo/term/GO_0046688
